GO term: cytoplasmic side of early endosome membrane
Species: Danio rerio
Database: Gene Ontology annotations
Description: The leaflet of the early endosome membrane that faces the cytoplasm, including any protein embedded in, attached to, or peripherally associated with it.
Identifier: GO:0098559
Synonyms: external leaflet of early endosome membrane; external side of early endosome membrane
Parent terms: is a cytoplasmic side of endosome membrane; part of early endosome membrane
Aspect: cellular component
Evidence codes: ISS sequence or structural similarity

Genes annotated directly (1):
- litaf (lipopolysaccharide induced TNF factor): located in, ISS
